Gene class: Cardiomyopathy
Species: Homo sapiens
Database: Human Protein Atlas

Genes (108):
- AARS2 (alanyl-tRNA synthetase 2, mitochondrial)
- ABCC9 (ATP binding cassette subfamily C member 9)
- ACADVL (acyl-CoA dehydrogenase very long chain)
- ACTC1 (actin alpha cardiac muscle 1)
- ACTN2 (actinin alpha 2)
- AGK (acylglycerol kinase)
- ALPK3 (alpha kinase 3)
- BAG3 (BAG cochaperone 3)
- BAG5 (BAG cochaperone 5)
- BRAF (B-Raf proto-oncogene, serine/threonine kinase)
- CALR3 (calreticulin 3)
- CAP2 (cyclase associated actin cytoskeleton regulatory protein 2)
- CAV3 (caveolin 3)
- CDH2 (cadherin 2)
- CORIN (corin, serine peptidase)
- CRYAB (crystallin alpha B)
- CSRP3 (cysteine and glycine rich protein 3)
- CTNNA3 (catenin alpha 3)
- DES (desmin)
- DMD (dystrophin)
- DNAJC19 (DnaJ heat shock protein family (Hsp40) member C19)
- DSC2 (desmocollin 2)
- DSG2 (desmoglein 2)
- DSP (desmoplakin)
- DTNA (dystrobrevin alpha)
- EMD (emerin)
- EYA4 (EYA transcriptional coactivator and phosphatase 4)
- FHOD3 (formin homology 2 domain containing 3)
- FKRP (fukutin related protein)
- FKTN (fukutin)
- FLII (FLII actin remodeling protein)
- FLNC (filamin C)
- FNIP1 (folliculin interacting protein 1)
- GATA4 (GATA binding protein 4)
- GATAD1 (GATA zinc finger domain containing 1)
- GET3 (guided entry of tail-anchored proteins factor 3, ATPase)
- GJA5 (gap junction protein alpha 5)
- GRM7 (glutamate metabotropic receptor 7)
- GTPBP3 (GTP binding protein 3, mitochondrial)
- JPH2 (junctophilin 2)
- JUP (junction plakoglobin)
- KIF20A (kinesin family member 20A)
- KLHL24 (kelch like family member 24)
- KRAS (KRas proto-oncogene, GTPase)
- LAMA4 (laminin subunit alpha 4)
- LDB3 (LIM domain binding 3)
- LMNA (lamin A/C)
- LMOD2 (leiomodin 2)
- MAP2K1 (mitogen-activated protein kinase kinase 1)
- MAP2K2 (mitogen-activated protein kinase kinase 2)
- MIB1 (MIB E3 ubiquitin protein ligase 1)
- MT-ATP6 (mitochondrially encoded ATP synthase 6)
- MT-ATP8 (mitochondrially encoded ATP synthase 8)
- MT-CYB (mitochondrially encoded cytochrome b)
- MTO1 (mitochondrial tRNA translation optimization 1)
- MYBPC3 (myosin binding protein C3)
- MYH6 (myosin heavy chain 6)
- MYH7 (myosin heavy chain 7)
- MYL2 (myosin light chain 2)
- MYL3 (myosin light chain 3)
- MYLK2 (myosin light chain kinase 2)
- MYO6 (myosin VI)
- MYOZ2 (myozenin 2)
- MYPN (myopalladin)
- MYZAP (myocardial zonula adherens protein)
- NDUFB11 (NADH:ubiquinone oxidoreductase subunit B11)
- NEXN (nexilin F-actin binding protein)
- NPPA (natriuretic peptide A)
- OPA1 (OPA1 mitochondrial dynamin like GTPase)
- PKP2 (plakophilin 2)
- PLN (phospholamban)
- PPCS (phosphopantothenoylcysteine synthetase)
- PPP1R13L (protein phosphatase 1 regulatory subunit 13 like)
- PRDM16 (PR/SET domain 16)
- PRKAG2 (protein kinase AMP-activated non-catalytic subunit gamma 2)
- PSEN1 (presenilin 1)
- PSEN2 (presenilin 2)
- RAF1 (Raf-1 proto-oncogene, serine/threonine kinase)
- RBM20 (RNA binding motif protein 20)
- RNF220 (ring finger protein 220)
- RPL3L (ribosomal protein L3 like)
- RRAGC (Ras related GTP binding C)
- RRAGD (Ras related GTP binding D)
- RYR2 (ryanodine receptor 2)
- SCN5A (sodium voltage-gated channel alpha subunit 5)
- SCO2 (synthesis of cytochrome C oxidase 2)
- SDHA (succinate dehydrogenase complex flavoprotein subunit A)
- SGCD (sarcoglycan delta)
- SHMT2 (serine hydroxymethyltransferase 2)
- SLC25A4 (solute carrier family 25 member 4)
- SLC6A6 (solute carrier family 6 member 6)
- TAFAZZIN (tafazzin, phospholipid-lysophospholipid transacylase)
- TBX20 (T-box transcription factor 20)
- TBX5 (T-box transcription factor 5)
- TCAP (titin-cap)
- TGFB3 (transforming growth factor beta 3)
- TMEM43 (transmembrane protein 43)
- TMPO (thymopoietin)
- TNNC1 (troponin C1, slow skeletal and cardiac type)
- TNNI3 (troponin I3, cardiac type)
- TNNI3K (TNNI3 interacting kinase)
- TNNT2 (troponin T2, cardiac type)
- TPM1 (tropomyosin 1)
- TSFM (Ts translation elongation factor, mitochondrial)
- TTN (titin)
- VCL (vinculin)
- VEZF1 (vascular endothelial zinc finger 1)
- ZFPM2 (zinc finger protein, FOG family member 2)
